Gene list: superficial stratum of m2B
Species: Mus musculus (genes given as human orthologs)
Database: Harmonizome dataset Allen Brain Atlas Adult Mouse Brain Tissue Gene Expression Profiles
Set type: tissue
Association: gene-tissue associations by differential expression of gene across tissues
Measurement: gene expression by in situ hybridization

High expression (258):
CDC6, ALDH1A1, TACR3, SLC46A2, CHRNA1, SLC6A3, NTSR1, FOXA1, CHRNA5, APBA1, NTF3, AKR1B1, PTPRU, KCND3, GUCY2C, EN1, SDC2, LIX1, PARM1, CMKLR1, LCLAT1, CHRNB3, RGN, OR4Q3, SLC10A4,
PTGER4, FGF3, BPNT1, CHRM5, FZD2, IL31RA, PAX7, KLHL1, VMO1, LRRC3B, DPH2, ATP6V1G1, AGK, OR4D5, COXFA4L3, NTN1, FSCN3, ANXA1, SHCBP1, P2RX3, MMP23B, EGFR, SLC25A13, OR52H1, SLC39A4,
AWAT2, CHRDL1, SERPINA11, IL36B, CACNA2D2, CADPS2, GABRP, DENND1B, ANKRD34B, UGT1A1, ISL2, DDC, LBH, SHCBP1L, MSH3, EFCAB5, GHR, SLC18A2, SPEM1, LRRC55, MCEMP1, CST3, SLC17A8, STAT6, PTGER2,
CTNNA1, CHCHD1, SRFBP1, ARID1B, PLB1, HAUS6, CMBL, SGCZ, SLAIN2, GFRA1, CYTH1, TNN, VASH2, PTGR2, AHCTF1, RET, DBX1, PCDHGA2, ANKK1, EEF1E1, RTP2, PRDX2, RMDN2, RBMS3, TPD52,
IGSF10, VIPR2, TRPC6, ZBTB41, MAGEE1, CNDP2, EXOSC10, CLU, PAX5, PLPP5, FAM184A, CSHL1, WASF3, APOE, IRX3, SPMAP2L, COL11A1, PRR5L, AGMO, CLEC4D, PBX3, TTC23L, XIAP, TP53I13, LOC100129520,
HTR1A, DLK1, GCH1, TIMCC, PFAS, CFAP20DC, HCAR2, CPNE1, PUF60, SEMA6D, PAX3, PMS1, IFIT1, CD69, SLC1A4, SGCD, ALDOC, RIT1, HGD, QPRT, PATE2, CDS2, C19orf38, LTBP1, VILL,
KBTBD2, ITPK1, GRN, COLGALT2, IQCJ, TEX35, SLC39A7, ECH1, CDH8, IL7R, RNF34, CASR, SYDE1, SLITRK4, MGAM, DRD2, RRAGA, KANK4, WDR25, RAB9A, VCL, TSPAN6, SIRT4, GPR65, LOC100129361,
TEDDM1, AIDA, SV2A, TFPI, CNTNAP4, CREBZF, LPAR1, DCC, KCNS3, C11orf86, HSPA4, RNF135, ERP44, VWCE, PDCD1, MRC1, TWIST2, GHSR, PATZ1, SLC25A11, CFH, ZMPSTE24, TMEM132C, MUSTN1, CHRNA4,
DECR1, PDE3A, ARL6IP1, ICAM4, NHLH1, LDOC1, ATAT1, CARMIL3, CNR2, CCDC83, SLC6A13, SLC15A3, CSNK1G3, CCDC158, SLC6A1, KLHL7, GLCE, FBN1, CYTH4, NDNF, RIT2, CNGB3, ALDH5A1, WDR11, BARD1,
VSTM4, RNF14, SYT17, N4BP3, NKAIN4, PLCXD2, XRCC3, KCTD21, HTT, BEND5, RHOA, TYW5, MBOAT1, DNTT, ZNF804B, FERMT2, PXMP4, MAPK1IP1L, IBA57, A4GALT, USHBP1, IL5, BLOC1S3, SLC22A6, CYP11A1,
ADH5, SYCE3, RTN4IP1, ABAT, LSM10, PALMD, EN2, CLYBL

Low expression (255):
PUS3, LBR, SEPHS2, CYB5R2, GKN1, DUSP18, PHF6, SLC10A5, TRIP6, C1orf146, JPT2, WDR54, ZCCHC3, TNFSF8, TOMM34, RBMX, NUDT22, GLIPR2, HIF1AN, GK, NEK3, FNDC3B, RFC5, ECHDC2, CDC26,
SERPINB7, LMNB1, KLK10, C4orf17, C19orf67, CCDC121, TRIM71, VEGFC, NDC80, DNAAF3, CAPG, AMBP, TMEM215, DTWD1, WDR38, PKP3, MAP3K5, MTR, ISG20L2, LIMK1, ACTL7A, POLR2G, TBP, ZNF580, GATC,
MAPK14, TNFAIP8, DHX29, DRC9, SKA1, SLX4IP, ZNF469, CBR4, RBM44, ATP10A, RNFT1, C2orf69, KNL1, COX18, ADAMDEC1, MAGEB5, ACVR2A, SPAG6, TMEM273, ADORA1, IRF4, PTPRR, IL21R, LPP, QTRT2,
PRKCQ, RAPGEF2, GNG10, ELAPOR2, TG, TAF12, XKR8, PCGF5, SIRPB1, IL18RAP, CORIN, GALNT4, DMXL1, FAM221A, UHRF2, GOLGA2, TRIM11, CA11, TGM4, ADAMTS20, SLCO5A1, RILP, C7orf25, TBX4, RBFOX1,
TDO2, DNAH2, ORC2, SMYD5, BAG4, SEC24D, RTN4RL2, PDCD1LG2, ADAM21, ASXL3, PPP3CA, MDGA2, SPOCK1, HOXD12, KLHL41, IL6, LHX6, RAB5IF, PRKD3, GCC2, TPRG1, GPATCH2L, SPIB, HYAL2, WDR64,
TBPL2, PKP2, NAB1, PIN1, TRIM8, NPR1, LY96, MYCL, NASP, CYTH2, CRLS1, CARMIL1, NAA20, HFM1, MSTN, HUS1B, SLURP1, SMAD2, HEMGN, IL7, CATSPERG, NRTN, CEP295, NUP107, CCDC57,
MSRB3, FLVCR1, POLD3, SPOUT1, PLCB2, PRSS33, KRT6B, HARS2, CFAP96, NFKBIZ, INS, HOXB3, MTMR3, ERP27, ITPA, POLR2E, ITGA1, FIRRM, PRKD2, GRAP, DLG5, CDK6, KCNG1, STAG3, ACAP3,
DTX2, PGM5, CYRIB, ZBTB16, MAFB, XYLT2, HSF1, NEK7, TNFRSF18, HIRA, TSGA13, ZNF800, CAMK1G, SMOX, JAK2, CNEP1R1, PCDHA13, FRAS1, ODAD2, GMEB2, STXBP5L, APBA2, DYNC2I1, SLC75A1, KCNV1,
STIM2, TNFRSF25, ANKRD35, RNF20, PIK3CB, FIZ1, KRT4, SPATA31G1, TRIAP1, TM2D2, GNA12, CBL, GTPBP1, PEAK1, COX7A1, TCEANC, WDR82, CLOCK, C21orf91, PGBDF, HPGDS, DISP3, YBX2, ZDHHC18, GNA14,
MAPK7, TNIK, ODAD3, IFT140, FSTL4, HERPUD2, JAKMIP2, TICAM1, UNC13D, CTSG, HABP2, CYSLTR2, NUP85, SLC22A14, MSL2, FBXO46, MED9, FGF17, GSTM5, CFAP299, GGN, S100A13, OR5AR1, IL5RA, CHST14,
RAPGEF6, CLEC4G, SORBS1, KRT34, STOML3
